Phenotype: chemical compound accumulation: decreased (ornithine)
Species: Saccharomyces cerevisiae S288C
Database: Saccharomyces Genome Database phenotype annotations
Parent terms: is a chemical compound accumulation: decreased

Genes whose perturbation gives this phenotype (2):
- AFG3 (AAA family ATPase AFG3): null, systematic mutation set PMID:20610602
- YTA12 (m-AAA protease subunit YTA12): null, systematic mutation set PMID:20610602
